# histidine ammonia-lyase activity

Organism: Bos taurus
Source: Gene Ontology annotations
Aspect: molecular function
Evidence codes: IBA biological aspect of ancestor; IEA electronic annotation

Catalysis of the reaction: L-histidine = trans-urocanate + NH4+.

Genes annotated directly (1):
- HAL (histidine ammonia-lyase): enables, IEA; IBA

Identifier: GO:0004397
Parent terms: is a ammonia-lyase activity
